Organism: Mus musculus
Source: miEAA, miRWalk Organs mature

microRNAs (9):
- mmu-miR-100-3p
- mmu-miR-100-5p
- mmu-miR-10a-3p
- mmu-miR-10a-5p
- mmu-miR-125b-5p
- mmu-miR-130a-3p
- mmu-miR-143-3p
- mmu-miR-145a-5p
- mmu-miR-1a-3p

microRNA set: Muscle Smooth
